Disease: Postaxial Polydactyly, Type A8
Species: Homo sapiens
Database: Rat Genome Database disease ontology annotations
Description: A disease characterized by the presence of postaxial extra digits (hexadactyly) on the hands and/or the feet. The anomalous digits are well formed and have nails. PAPA8 is caused by homozygous mutation in the GLI1 gene on chromosome 12q13. (OMIM)
Identifier: DOID:9008857
Synonyms: PAPA8
Parent terms: is a Postaxial Polydactyly
Evidence codes: IAGP association of genotype and phenotype

Genes annotated directly (1):
- GLI1 (GLI family zinc finger 1): IAGP from ClinVar; IAGP from OMIM; IAGP from ClinVar PMID:25741868; 1 more
